Organism: Xenopus tropicalis
Source: Gene Ontology annotations
Aspect: cellular component
Evidence codes: IBA biological aspect of ancestor; IEA electronic annotation

Genes annotated directly (6):
- zp3.2 (zona pellucida glycoprotein 3 gene 2): is active in, IBA
- zp4 (zona pellucida glycoprotein 4): located in, IEA | is active in, IBA
- zp3 (provisional ortholog of zona pellucida glycoprotein 3): is active in, IBA
- zp4.2 (zona pellucida glycoprotein 4, gene 2): is active in, IBA
- zp2 (zona pellucida glycoprotein 2): located in, IEA | is active in, IBA
- LOC100494768 (zona pellucida sperm-binding protein 4): located in, IEA | is active in, IBA

GO term: egg coat
A specialized extracellular matrix that surrounds the plasma membrane of the ovum of animals. The egg coat provides structural support and can play an essential role in oogenesis, fertilization and early development.
Identifier: GO:0035805
Parent terms: is a specialized extracellular matrix
